leukocyte adhesion deficiency 1
Homo sapiens, Rat Genome Database disease ontology annotations

A leukocyte adhesion deficiency that has material basis in mutation of the ITGB2 gene on chromosome 21q22.3.

Identifier: DOID:0110910
Synonyms: LAD; LAD1; leukocyte adhesion deficiency type 1; leukocyte adhesion deficiency, type I; LFA1 immunodeficiency; lymphocyte function-associated antigen 1 immunodeficiency
Parent terms: is a leukocyte adhesion deficiency
Evidence codes: EXP inferred from experiment; IAGP association of genotype and phenotype; ISS sequence or structural similarity

Genes annotated directly (2):
- FERMT3 (FERM domain containing kindlin 3): IAGP PMID:19064721
- ITGB2 (integrin subunit beta 2): EXP from CTD; IAGP from ClinVar; IAGP from OMIM; 22 more | susceptibility, IAGP PMID:20549317
